# Incisional hernia

Organism: Homo sapiens
Source: Human Phenotype Ontology gene annotations

An abdominal hernia that occurs at a site of weakness in the abdominal wall resulting from an incompletely-healed surgical wound.

Genes with this phenotype in their diseases (4):
- COL1A1 (collagen type I alpha 1 chain): Classical Ehlers-Danlos syndrome (ORPHA:287, occasional)
- COL5A1 (collagen type V alpha 1 chain): Classical Ehlers-Danlos syndrome (ORPHA:287, occasional)
- COL5A2 (collagen type V alpha 2 chain): Classical Ehlers-Danlos syndrome (ORPHA:287, occasional)
- FBN1 (fibrillin 1): Marfan syndrome (OMIM:154700)

Identifier: HP:0004872
Synonyms: Recurrent abdominal hernia
Parent terms: is a Hernia of the abdominal wall
